# ES7

Organism: Homo sapiens
Source: Harmonizome dataset Sanger Dependency Map Cancer Cell Line Proteomics
Set type: cell line
Association: gene-cell line associations by differential expression of genes across cell lines
Measurement: protein expression by mass spectrometry

Higher abundance (100):
INTS9, LRRK1, EIF3E, OSBPL3, SKP2, PSPH, CHAF1B, TBCC, LOC105369971, SPC25, PIK3C2A, ERCC6L, CASKIN2, CHD3, RRP1B, KIF7, SAFB2, HEMK2, COPG2, EFR3A, MLXIPL, FCGRT, NUDT1, GLG1, SHROOM3,
SSBP1, NCK1, SPTBN2, EFNB1, CDK13, TMA16, ECT2, MTO1, XYLT2, PRR3, MED23, EIF4G2, EXOC4, NAA15, SNU13, PITPNM1, NR0B1, RABGGTB, RPS10P5, METTL2B, PCSK6, IGHD, POU6F2, SLX9, CLK3,
ABHD6, SLFN11, MAP7D3, PDS5B, PFAS, NAA40, CCDC86, POLR2B, RBM39, PPAT, FDX1, POLR2A, DNAJA1, POP1, NUDT11, KIF13B, TYSND1, MED29, PAICS, HSPG2, FXR2, CDC40, NCOA5, INVS, SYNCRIP,
SNX18, POLR2E, EPB41L2, ATXN10, C9orf50, CKAP5, AK3, QRSL1, HOXD3, CRABP1, ZC3HAV1L, DNAAF5, ANKMY2, APOC2, UMPS, YTHDF3, MRPL32, VIS1, NOSIP, CPVL, MCMBP, TAF6, KDSR, STAG1, DSCC1

Lower abundance (98):
- GMIP (GEM interacting protein)
- ANXA3 (annexin A3)
- TARS2 (threonyl-tRNA synthetase 2, mitochondrial)
- POFUT1 (protein O-fucosyltransferase 1)
- STXBP3 (syntaxin binding protein 3)
- JUND (JunD proto-oncogene, AP-1 transcription factor subunit)
- HIP1R (huntingtin interacting protein 1 related)
- SH3PXD2A (SH3 and PX domains 2A)
- CETN2 (centrin 2)
- ANXA9 (annexin A9)
- STX16 (syntaxin 16)
- RHOC (ras homolog family member C)
- RNF220 (ring finger protein 220)
- NLRP2 (NLR family pyrin domain containing 2)
- MESTP1 (mesoderm specific transcript pseudogene 1)
- WDR11 (WD repeat domain 11)
- SRCAP (Snf2 related CREBBP activator protein)
- COL5A1 (collagen type V alpha 1 chain)
- TRIT1 (tRNA isopentenyltransferase 1)
- ZNF516 (zinc finger protein 516)
- SPECC1L (sperm antigen with calponin homology and coiled-coil domains 1 like)
- CNTN1 (contactin 1)
- PPIP5K2 (diphosphoinositol pentakisphosphate kinase 2)
- ABHD10 (abhydrolase domain containing 10, depalmitoylase)
- TIMMDC1 (translocase of inner mitochondrial membrane domain containing 1)
- GNG12 (G protein subunit gamma 12)
- GCFC2 (GC-rich sequence DNA-binding factor 2)
- CNOT11 (CCR4-NOT transcription complex subunit 11)
- MICB (MHC class I polypeptide-related sequence B)
- PGM2L1 (phosphoglucomutase 2 like 1)
- ABHD17B (abhydrolase domain containing 17B, depalmitoylase)
- SYNGR2 (synaptogyrin 2)
- AHRR (aryl hydrocarbon receptor repressor)
- STK24 (serine/threonine kinase 24)
- CDK5RAP1 (CDK5RAP1 mitochondrial tRNA methylthiotransferase)
- VN1R110P (vomeronasal 1 receptor 110 pseudogene)
- ERCC6 (ERCC excision repair 6, chromatin remodeling factor)
- TBC1D9B (TBC1 domain family member 9B)
- RANBP10 (RAN binding protein 10)
- CLTB (clathrin light chain B)
- RNF31 (ring finger protein 31)
- FAM184B (family with sequence similarity 184 member B)
- GOLGB1 (golgin B1)
- YTHDF1 (YTH N6-methyladenosine RNA binding protein F1)
- KCNH1 (potassium voltage-gated channel subfamily H member 1)
- C18orf63 (chromosome 18 open reading frame 63)
- RPUSD3 (RNA pseudouridine synthase D3)
- CHST14 (carbohydrate sulfotransferase 14)
- TJP2 (tight junction protein 2)
- CLTCL1 (clathrin heavy chain like 1)
- GTSF1 (gametocyte specific factor 1)
- SMUG1 (single-strand-selective monofunctional uracil-DNA glycosylase 1)
- PARD3B (par-3 family cell polarity regulator beta)
- ARID1B (AT-rich interaction domain 1B)
- TWSG1 (twisted gastrulation BMP signaling modulator 1)
- IMPACT (impact RWD domain protein)
- VAT1 (vesicle amine transport 1)
- MUL1 (mitochondrial E3 ubiquitin protein ligase 1)
- TGM2 (transglutaminase 2)
- SCAMP1 (secretory carrier membrane protein 1)
- MPP2 (MAGUK p55 scaffold protein 2)
- HKDC1 (hexokinase domain containing 1)
- DHRS7 (dehydrogenase/reductase 7)
- STRIP2 (striatin interacting protein 2)
- POLG2 (DNA polymerase gamma 2, accessory subunit)
- AEBP2 (AE binding protein 2)
- HSD17B4 (hydroxysteroid 17-beta dehydrogenase 4)
- MMS19 (MMS19 cytosolic iron-sulfur assembly component)
- OTULIN (OTU deubiquitinase with linear linkage specificity)
- METTL3 (methyltransferase 3, N6-adenosine-methyltransferase complex catalytic subunit)
- RAD51AP1 (RAD51 associated protein 1)
- ACTN2 (actinin alpha 2)
- BEND3 (BEN domain containing 3)
- ABR (ABR activator of RhoGEF and GTPase)
- GOLT1B (golgi transport 1B)
- WBP4 (WW domain binding protein 4)
- MTMR9 (myotubularin related protein 9)
- IFNGR1 (interferon gamma receptor 1)
- NEK9 (NIMA related kinase 9)
- STAT6 (signal transducer and activator of transcription 6)
- LOC100421265
- ADAM10 (ADAM metallopeptidase domain 10)
- IER3IP1 (immediate early response 3 interacting protein 1)
- ARMC8 (armadillo repeat containing 8)
- ALAD (aminolevulinate dehydratase)
- TLK1 (tousled like kinase 1)
- TMEM87A (transmembrane protein 87A)
- ZNF296 (zinc finger protein 296)
- MANBAL (mannosidase beta like)
- FARS2 (phenylalanyl-tRNA synthetase 2, mitochondrial)
- ATP1B1 (ATPase Na+/K+ transporting subunit beta 1)
- OSBPL1A (oxysterol binding protein like 1A)
- NT5C (5', 3'-nucleotidase, cytosolic)
- MSL3B (MSL complex subunit 3B)
- OSGEPL1 (O-sialoglycoprotein endopeptidase like 1)
- C12orf43 (chromosome 12 open reading frame 43)
- RAB13 (RAB13, member RAS oncogene family)
- DNAJB14 (DnaJ heat shock protein family (Hsp40) member B14)

Link: https://cellmodelpassports.sanger.ac.uk/passports/SIDM00269
